negative regulation of hepatocyte growth factor receptor signaling pathway
Homo sapiens, Gene Ontology annotations

Any process that stops, prevents or reduces the frequency, rate or extent of hepatocyte growth factor receptor signaling pathway.

Identifier: GO:1902203
Synonyms: down regulation of hepatocyte growth factor receptor signaling pathway; down regulation of HGF receptor signaling pathway; down regulation of HGF receptor signalling pathway; down-regulation of hepatocyte growth factor receptor signaling pathway; down-regulation of HGF receptor signaling pathway; down-regulation of HGF receptor signalling pathway
Parent terms: is a negative regulation of signal transduction; is a regulation of hepatocyte growth factor receptor signaling pathway
Regulates: negatively regulates hepatocyte growth factor receptor signaling pathway
Aspect: biological process
Evidence codes: IDA direct assay

Genes annotated directly (1):
- ADAMTS12 (ADAM metallopeptidase with thrombospondin type 1 motif 12): involved in, IDA PMID:17895370
